Metacarpal pseudoepiphysis
Homo sapiens, Human Phenotype Ontology gene annotations

A pseudoepiphysis is a secondary ossification center distinct from the normal epiphysis. The normal metacarpal epiphyses are located at the distal ends of the metacarpal bones. Accessory epiphyses (which are also known as pseudoepiphyses) can also occasionally be observed at the proximal ends of the metacarpals, usually involving the 2nd metacarpal bone.

Identifier: HP:0009193
Synonyms: Accessory proximal metacarpal ossification centers; Accessory proximal metacarpal ossification centres; Metacarpal pseudoepiphyses; Pseudoepiphyses of the metacarpals
Parent terms: is a Pseudoepiphyses of hand bones; is a Abnormal metacarpal epiphysis morphology
Child terms with annotated genes: Pseudoepiphyses of second metacarpal (1); Pseudoepiphysis of the 1st metacarpal (1)

Genes with this phenotype in their diseases (9):
- COG4 (component of oligomeric golgi complex 4): microcephalic osteodysplastic dysplasia, Saul-Wilson type (OMIM:618150, 11/12)
- CPLX1 (complexin 1): Wolf-Hirschhorn syndrome (OMIM:194190)
- CTBP1 (C-terminal binding protein 1): Wolf-Hirschhorn syndrome (OMIM:194190)
- FGFRL1 (fibroblast growth factor receptor like 1): Wolf-Hirschhorn syndrome (OMIM:194190)
- LETM1 (leucine zipper and EF-hand containing transmembrane protein 1): Wolf-Hirschhorn syndrome (OMIM:194190)
- NSD2 (nuclear receptor binding SET domain protein 2): Wolf-Hirschhorn syndrome (OMIM:194190)
- PCNT (pericentrin): microcephalic osteodysplastic primordial dwarfism type II (OMIM:210720)
- RPS6KA3 (ribosomal protein S6 kinase A3): Coffin-Lowry syndrome (ORPHA:192, frequent)
- WHCR (Wolf-Hirschhorn syndrome): Wolf-Hirschhorn syndrome (OMIM:194190)

Further genes annotated to more specific terms (2):
- NPR3 (natriuretic peptide receptor 3)
- SALL1 (spalt like transcription factor 1)
